Organism: Homo sapiens
Source: miEAA, miRTarBase mature

microRNAs (15):
- hsa-miR-4722-3p
- hsa-miR-4324
- hsa-miR-4279
- hsa-miR-222-3p
- hsa-miR-320a-3p
- hsa-miR-1200
- hsa-miR-6791-3p
- hsa-miR-6727-3p
- hsa-miR-660-3p
- hsa-miR-6747-3p
- hsa-miR-1976
- hsa-miR-6869-5p
- hsa-miR-544b
- hsa-miR-5571-5p
- hsa-miR-6829-3p

microRNA set: TOP3A
